# Cystinosis, Ocular Nonnephropathic

Organism: Homo sapiens
Source: PathWhiz, Enrichment Map gene sets

Genes (9):
- CTH (cystathionine gamma-lyase)
- CARS1 (cysteinyl-tRNA synthetase 1)
- LDHA (lactate dehydrogenase A)
- CTNS (cystinosin, lysosomal cystine transporter)
- GOT1 (glutamic-oxaloacetic transaminase 1)
- MPST (mercaptopyruvate sulfurtransferase)
- GCLC (glutamate-cysteine ligase catalytic subunit)
- CDO1 (cysteine dioxygenase type 1)
- GCLM (glutamate-cysteine ligase modifier subunit)

Identifier: PW000699
